regulation of adenylate cyclase-activating adrenergic receptor signaling pathway involved in heart process (GO:0140192)
Rattus norvegicus, miEAA, GO Annotations mature

microRNAs (1):
rno-miR-30e-5p
